# Shock, Cardiogenic

Organism: Homo sapiens
Source: Harmonizome dataset CTD Gene-Disease Associations
Set type: disease
Association: gene-disease associations by manual literature curation
Measurement: association by literature curation

Genes (129):
- EPO (erythropoietin)
- PLAT (plasminogen activator, tissue type)
- CASP3 (caspase 3)
- TNF (tumor necrosis factor)
- FOS (Fos proto-oncogene, AP-1 transcription factor subunit)
- MAPK1 (mitogen-activated protein kinase 1)
- IL6 (interleukin 6)
- ADRB1 (adrenoceptor beta 1)
- MAPK3 (mitogen-activated protein kinase 3)
- CAT (catalase)
- CYP3A4 (cytochrome P450 family 3 subfamily A member 4)
- BAX (BCL2 associated X, apoptosis regulator)
- VEGFA (vascular endothelial growth factor A)
- AKT1 (AKT serine/threonine kinase 1)
- IL1B (interleukin 1 beta)
- NPPA (natriuretic peptide A)
- TGFB2 (transforming growth factor beta 2)
- BCL2 (BCL2 apoptosis regulator)
- CASP7 (caspase 7)
- CYP2D6 (cytochrome P450 family 2 subfamily D member 6 (gene/pseudogene))
- RELA (RELA proto-oncogene, NF-kB subunit)
- EDN1 (endothelin 1)
- INS (insulin)
- SLC22A2 (solute carrier family 22 member 2)
- PTGS2 (prostaglandin-endoperoxide synthase 2)
- HMOX1 (heme oxygenase 1)
- KCNH2 (potassium voltage-gated channel subfamily H member 2)
- NOS2 (nitric oxide synthase 2)
- TGFB1 (transforming growth factor beta 1)
- TH (tyrosine hydroxylase)
- SLC22A1 (solute carrier family 22 member 1)
- SOD1 (superoxide dismutase 1)
- FAS (Fas cell surface death receptor)
- REN (renin)
- ADRB2 (adrenoceptor beta 2)
- AGT (angiotensinogen)
- CYP1A2 (cytochrome P450 family 1 subfamily A member 2)
- NPPB (natriuretic peptide B)
- MAPK8 (mitogen-activated protein kinase 8)
- MAOA (monoamine oxidase A)
- BCL2L1 (BCL2 like 1)
- SOD2 (superoxide dismutase 2)
- IL10 (interleukin 10)
- SLC6A4 (solute carrier family 6 member 4)
- ABCB1 (ATP binding cassette subfamily B member 1)
- POMC (proopiomelanocortin)
- COMT (catechol-O-methyltransferase)
- DBH (dopamine beta-hydroxylase)
- CASP9 (caspase 9)
- CASP8 (caspase 8)
- EGFR (epidermal growth factor receptor)
- CXCL8 (C-X-C motif chemokine ligand 8)
- FASLG (Fas ligand)
- NFKB1 (nuclear factor kappa B subunit 1)
- CRH (corticotropin releasing hormone)
- JUN (Jun proto-oncogene, AP-1 transcription factor subunit)
- ADRB3 (adrenoceptor beta 3)
- DRD1 (dopamine receptor D1)
- EGR1 (early growth response 1)
- MYH7 (myosin heavy chain 7)
- DRD2 (dopamine receptor D2)
- IFNG (interferon gamma)
- DDIT3 (DNA damage inducible transcript 3)
- BDNF (brain derived neurotrophic factor)
- CREB1 (cAMP responsive element binding protein 1)
- ABCC1 (ATP binding cassette subfamily C member 1 (ABCC1 blood group))
- NOS1 (nitric oxide synthase 1)
- CCL2 (C-C motif chemokine ligand 2)
- SPP1 (secreted phosphoprotein 1)
- JUNB (JunB proto-oncogene, AP-1 transcription factor subunit)
- G6PD (glucose-6-phosphate dehydrogenase)
- HCN4 (hyperpolarization activated cyclic nucleotide gated potassium channel 4)
- GJA1 (gap junction protein alpha 1)
- FGF2 (fibroblast growth factor 2)
- PKM (pyruvate kinase M1/2)
- MAOB (monoamine oxidase B)
- PENK (proenkephalin)
- HTR1A (5-hydroxytryptamine receptor 1A)
- PARP1 (poly(ADP-ribose) polymerase 1)
- TP53 (tumor protein p53)
- TAC1 (tachykinin precursor 1)
- CCND3 (cyclin D3)
- SERPINE1 (serpin family E member 1)
- HIF1A (hypoxia inducible factor 1 subunit alpha)
- CCL3 (C-C motif chemokine ligand 3)
- CYP1A1 (cytochrome P450 family 1 subfamily A member 1)
- MMP9 (matrix metallopeptidase 9)
- IGF1 (insulin like growth factor 1)
- HMGCS1 (3-hydroxy-3-methylglutaryl-CoA synthase 1)
- FKBP1B (FKBP prolyl isomerase 1B)
- CYP2C9 (cytochrome P450 family 2 subfamily C member 9)
- MMP2 (matrix metallopeptidase 2)
- ADRA1B (adrenoceptor alpha 1B)
- LEP (leptin)
- CALCA (calcitonin related polypeptide alpha)
- CDKN1B (cyclin dependent kinase inhibitor 1B)
- HSPA8 (heat shock protein family A (Hsp70) member 8)
- NR3C1 (nuclear receptor subfamily 3 group C member 1)
- GNAS (GNAS complex locus)
- RYR2 (ryanodine receptor 2)
- PTEN (phosphatase and tensin homolog)
- CYP2C8 (cytochrome P450 family 2 subfamily C member 8)
- NR0B2 (nuclear receptor subfamily 0 group B member 2)
- ORM2 (orosomucoid 2)
- CYCS (cytochrome c, somatic)
- PPARGC1A (PPARG coactivator 1 alpha)
- ALDH1A1 (aldehyde dehydrogenase 1 family member A1)
- PRKCE (protein kinase C epsilon)
- CASP6 (caspase 6)
- HTR2A (5-hydroxytryptamine receptor 2A)
- THBS1 (thrombospondin 1)
- SLC22A4 (solute carrier family 22 member 4)
- TNNI3 (troponin I3, cardiac type)
- IL1A (interleukin 1 alpha)
- ERP29 (endoplasmic reticulum protein 29)
- THY1 (Thy-1 cell surface antigen)
- SCD (stearoyl-CoA desaturase)
- BCL2L11 (BCL2 like 11)
- SLC6A3 (solute carrier family 6 member 3)
- CYP3A5 (cytochrome P450 family 3 subfamily A member 5)
- BID (BH3 interacting domain death agonist)
- PTGS1 (prostaglandin-endoperoxide synthase 1)
- PRL (prolactin)
- PPARG (peroxisome proliferator activated receptor gamma)
- NPY (neuropeptide Y)
- EDNRB (endothelin receptor type B)
- SLC6A2 (solute carrier family 6 member 2)
- NFKBIA (NFKB inhibitor alpha)
- NUPR1 (nuclear protein 1, transcriptional regulator)

Link: http://ctdbase.org/detail.go?type=disease&acc=MESH:D012770
